PD005462
Homo sapiens, Probes & Drugs

Targets (7):
- CCNB2 (cyclin B2): biochemical pActivity 5.66
- CCNA2 (cyclin A2): biochemical pActivity 5.64
- CDK2 (cyclin dependent kinase 2): biochemical pActivity 5.64
- CCNA1 (cyclin A1): biochemical pActivity 5.64
- CDK1 (cyclin dependent kinase 1): biochemical pActivity 5.66
- CCNB3 (cyclin B3): biochemical pActivity 5.66
- CCNB1 (cyclin B1): biochemical pActivity 5.66
